# PMC3618314-1471-2164-14-113.nxml--ATR ATR

Organism: Homo sapiens
Source: Enrichr library Rummagene kinases
Set type: gene sets mined from supplementary tables of open-access papers
Resource: https://rummagene.com/

Genes (46):
AMER1, ATRX, B3GAT3, B3GLCT, B9D1, BCOR, BMP2, BMP4, BMPER, BRAF, BRIP1, BUB1B, CANT1, CASR, CDC6, CDH1, CFC1, CFC1B, CHRNA1, CHRND, CHRNG, CHST14, CHSY1, COL11A1, COL11A2,
COL9A2, COLEC11, COMT, CRLF1, DGCR2, DHCR24, DHODH, DIS3L2, DOK7, DYNC2H1, EFTUD2, EPHB2, ERBB2, ERCC5, ESCO2, FAM20C, FBN1, FGD1, FGF8, FGFR3, SMC1A

Study: PMC3618314
